BTN3A2
Homo sapiens, miEAA, NPInter mature

microRNAs (25):
- hsa-miR-4284
- hsa-miR-302c-3p
- hsa-miR-876-5p
- hsa-miR-23b-3p
- hsa-miR-130a-3p
- hsa-miR-23a-3p
- hsa-miR-647
- hsa-miR-130b-3p
- hsa-miR-520e-3p
- hsa-miR-373-3p
- hsa-miR-224-5p
- hsa-miR-571
- hsa-miR-629-3p
- hsa-miR-21-3p
- hsa-miR-3167
- hsa-miR-874-3p
- hsa-miR-665
- hsa-miR-3115
- hsa-miR-330-3p
- hsa-miR-574-3p
- hsa-miR-224-3p
- hsa-miR-615-3p
- hsa-miR-633
- hsa-miR-488-3p
- hsa-miR-580-3p
